Organism: Homo sapiens
Source: Harmonizome dataset JASPAR Predicted Human Transcription Factor Targets 2025
Set type: transcription factor
Association: target gene-transcription factor associations predicted using known transcription factor binding site motifs
Measurement: association by computational motif search

Genes (995):
H4C15, H3C7, H2BC4, OPN1MW3, PCDHGA10, PRR20E, DSPP, DIRAS3, RHPN1, TOX4, THSD4, AZIN2, SPATA17, WSB2, IL1RN, LRRC63, ZNF407, MYCT1, DSCAM, TRMU, HOXB7, ZNF83, FUT6, NRAS, GABRG1,
AKR1C1, ASDURF, ZNF433, ZNF266, SLC39A13-AS1, GRXCR2, CASD1, ALPK3, RBMY1D, SLC40A1, DMAC1, INSL6, CCDC141, DMTF1, WNT2B, REXO4, SKA1, ERGIC2, HAS3, PDPN, CRYBG3, MAGEB16, CENPO, RBMY1E, TSPAN8,
PMPCB, RTCB, BRMS1L, SPTLC3, KREMEN1, BEX5, MAP4K2, DYNC2H1, FBXO22, ZNF618, ZNF443, ZNF391, ABCB5, FAM135A, ATAD3A, AARSD1, HTR2C, PITRM1, NOX1, MFSD11, OR12D1, NT5C1B-RDH14, METTL6, DBF4, OPRM1,
NMI, SEC11A, H2AC4, RFPL4AL1, RFPL4A, GPR18, ADGRB3, SART3, SPDYA, AADACL2, CHMP7, NDNF, SSTR1, DPY19L4, FMC1-LUC7L2, TRMT9B, H3C13, RBM41, PPDPFL, SOX17, MS4A4A, ARHGEF7, CDK8, DYTN, MTMR11,
TMEM45A, CPT1C, FBXO34, BMAL2, THADA, WASHC3, KIF20A, BRD8, ARID2, ROCK2, KDM8, CISD1, CHST10, RNF43, PFDN1, H2AC11, ANGPT2, RPTN, ACRV1, PSMC2, IGSF21, IFNLR1, ANXA7, ACOD1, OXTR,
SLC7A9, SETD9, TSLIG1, NOC3L, INTS6, CYP2C18, OR51E2, OR51C1, ELMOD3, USP48, RIOX2, PCDHB16, TRIM6-TRIM34, DNASE1L3, RBMY1F, PLIN3, ZNF562, SIRT5, CCNC, SNRPF, SFR1, ZNF44, SOST, TUT7, CLEC9A,
SCML4, IP6K1, ESR2, ZNF223, LOC101928965, KAT6B, NEU4, VCX, COX7B2, CALCB, VSTM5, VCX3B, TAS2R8, MBIP, MORN1, NKIRAS1, KRTAP20-1, PIGT, TMBIM4, RBP4, FDPS, TNFSF13B, SDR42E2, CCN3, PNLIP,
WDR89, ATP10D, GPC3, DGKH, DDX3X, STK4, AIFM1, THBS1, RABGGTB, SLC38A9, AK2, ACVR2A, SRP72, RPL39, UFC1, OR10D3, KANSL1, KDM5A, CCDC77, POLG2, PSD4, ZBTB8B, IL5RA, LNX1, RNF7,
PRPH2, ERMARD, DYNLT2, IFNA13, LRCH4, TCEAL7, C4BPB, C2CD4A, PHKA2, GTF2H2C, OR5AC2, ZNF785, BCL11B, REXO5, RNF215, SYNJ2BP-COX16, ADAM21, COX16, SYNJ2BP, COX7A2L, KLC3, VPS33A, UBXN1, COX7C, GLOD4,
MRM3, NUP88, HSPB2, ARHGDIB, CYLC1, MARS2, HTN3, FA2H, AAGAB, DEPDC1, PI15, ACKR4, MYZAP, TMEM64, GABRG2, TLR1, PSMB7, VPS52, RPS18, PET117, MAP3K13, RSL24D1, ZNF442, STT3B, BIN3,
KAT14, EIF3D, DTX2, CILP, IER3IP1, CDKN2D, MBD4, RAD17, ZNF799, TMEM123, ZNF782, KRTAP16-1, WSCD2, TTC33, DEFB125, TRIM26, STK38L, NSUN3, ATXN3L, E2F4, ZNF185, SERPINI2, DYRK2, GPR87, ATAD3B,
PSMA7, THAP9, ABCD2, CD81, OR8J1, P2RY13, AIG1, POF1B, PRDM13, ZNF662, DAZAP1, HSFY1, ZNF470, IYD, SEMA4B, BCAS1, CNTN1, RER1, GSTM5, NOL6, CSNK1G3, OSGEPL1, TANGO6, FASLG, CREB3L3,
SCML1, TAF11L4, TAF11L6, TAF11L7, OR56A1, RNF128, ZNF28, ZNF761, S100A9, KIDINS220, SGK1, ANGPT1, OR2K2, CFAP251, PRKCI, H1-4, AHSG, SUCLG2, GSTM1, CLEC4C, CASC3, NLRP2, GLOD5, MED27, TTC23L,
CCDC149, MMAB, LPAR6, HSPA4L, CCR5, ADH7, OR2T6, KIAA0232, CCDC146, NFE2L1, PEX5L, SCLT1, NT5DC1, FOXL1, SLC24A4, CYBB, MYH1, SAC3D1, GML, INSIG1, NAP1L1, MUC3B, MMP12, LSM10, SOCS4,
ANKRD22, MARCHF8, CNEP1R1, IFI16, SERPINB11, MED12, SLC15A5, PEX39, SLC25A43, H1-6, SPINK1, TAF3, LHFPL1, HIGD1A, ANKK1, ETV5, ZNF541, IL17F, RBMS3, HMGCLL1, SEC24D, LIPH, MYL12B, OR13D1, SLC39A11,
RAD51AP1, FERRY3, ARHGEF12, SLC17A2, ANAPC11, IL2, CPAMD8, CD5L, RGS22, H3-5, GYPE, IL17D, ABHD2, CLRN1, DIRAS2, CSMD2, SH3TC1, ASB12, EPC2, EAPP, CPQ, IFT57, PLEKHA6, GADD45A, TTC12,
FAM178B, CD200R1, MOSPD1, SYK, BMPER, ZNF518A, GPR82, SEPTIN10, FOXG1, PLEKHA3, ACBD5, ACSL3, ARHGEF2, FNDC3A, TMPRSS11D, IMPG2, BLMH, POTEH, POTEM, CUL4A, HMGB2, RAB43, ICE1, CRIPTO3, HLA-F,
RIPK2, DAPK1, THRAP3, IDH3G, SH3RF2, CELA2B, RGPD5, PPFIBP2, NDUFA5, FEZF2, AKAP7, BET1, ADRA1A, CYP2U1, PIK3C2G, AFTPH, METTL2A, METTL2B, IFNA2, ACOX3, UNC13A, TRAPPC13, SHLD3, CHORDC1, EYA1,
POT1, MACROH2A2, CPED1, UFD1, CYP4V2, ABCA6, SEMA3C, RABGAP1L, LARS1, LSR, SSX2B, PRRT1, PCDHGB6, SUPT7L, IQGAP3, PHLPP2, SPINK2, TAS2R43, TPBG, POTEJ, RBMXL2, DDX39B, UBE2J1, GOLT1B, RECQL,
PSMB3, CEP112, ATP6V1G3, CHMP4C, MSH4, HOOK2, HTR2A, INTS10, RAB17, ID3, AGXT, BSDC1, IL6ST, PDK4, IFITM3, ZNF626, MRPS27, ZNF260, PRLR, TTR, OR13A1, B3GALT4, FEM1C, CLEC18C, IL1R2,
USP13, RPS10-NUDT3, H2BC12L, BPNT1, FAM185A, SAP30, ARMH3, GALNT1, GPRASP1, KRTAP10-11, GRM4, MMP27, TTC27, POLR2A, KRTAP29-1, SCN3A, COLQ, NUP54, IL2RA, KRTAP9-4, ZFYVE9, MTOR, SMCO3, ACTN2, HOXD11,
GGCT, FLOT2, BCL2L12, PAFAH1B2, SCGB3A2, CHRNA6, ATE1, KIF16B, ZCWPW2, FYB1, H3-3B, QTRT2, DAGLA, REPS2, HSD17B11, TOM1L1, NUDT21, DBNDD2, SLC22A1, PPAN-P2RY11, CDV3, ORAI1, CUL4B, RPL21, RBM47,
TINAG, APBB2, EIF4G3, DCTN6, ANKRD1, LRRCC1, NDUFC2, TRMT11, CXCL10, GKN1, LCE1B, POLE4, GDF5, CIC, CTSS, HELLS, SLC38A3, COL6A5, MPC2, MANBAL, DMGDH, JMY, CD40LG, PAX9, MPG,
RPS3A, MINAR1, PFDN5, HTRA4, NPIPB9, SLC25A21, ITGB5, OPN3, RCAN2, PGAM4, GABRA3, CXXC1, SMIM47, GPC4, PCDHA6, KRTAP11-1, RERGL, FUT5, BPIFA2, CFH, ZNF583, VWC2L, MRAP, SNAPC1, SLC39A3,
POU5F1, BICRAL, KLHL10, GRXCR1, IL15, HYPK, CAP1, MMP26, PTRH2, FGF7, ABHD5, HNF1B, LAPTM4A, CFAP70, TOP2A, SCAP, NEIL2, CT45A8, SOX6, PEX16, EIF2S3, EIF4A2, AFG2A, AOX1, NLRP4,
IL23A, SPRR1A, SLCO1C1, SASH1, TARM1, SLC2A12, PIK3C3, TBC1D3I, ATF4, MKRN2OS, SYNE1, CCL3, FMO4, CNDP1, PCDHGA4, SPAM1, GPR65, SELENOK, DNAJC10, FAM47C, NQO1, SLC16A4, CLDN12, POLR3G, CFAP107,
RPS4Y2, POP5, FAM187A, SLC35A5, GARIN1A, LNCOG, SPDYE14, OR2AP1, ATP6V0D1, COLEC11, H2AB2, H2AB1, CPPED1, ERP29, BMP2K, SRP54, SH3BGRL, HIP1R, RNF225, ARHGEF37, LMCD1, SFI1, RAB14, INPPL1, UEVLD,
MISFA, HEMK2, ZNF184, VPS53, DEPP1, MADD, SIM1, TRIM15, CRYL1, OR4A16, UPK3BL1, RPS21-DT, ZNF571, TMEM174, TAS2R46, IDS, CAPN11, TAF7, ARFGAP3, DRD2, CCDC198, SERPINA2, RAD51B, ZNF410, CALHM5,
SPINT4, ELMOD2, HOGA1, RNPEP, TARP, CTNNBL1, UTS2B, OR4K15, SH2D3C, FBXO38, LIPT1, IRAK1BP1, TSGA10, DCK, NOPCHAP1, SLF1, FHIT, ELP5, BRIP1, MALT1, SBSPON, PRDM7, MACROH2A1, LRCH3, MTFMT,
ZNF823, SLC30A10, TOM1, TSPAN32, UHRF2, MAP3K8, ATP5MC3, FASTKD1, VHLL, FIP1L1, NSG1, GMNN, PCDHGA7, GPR52, GPAA1, GPHN, SUOX, FBXW10B, OR51A7, LRRC37A3, ART3, PARD3, PPIAL4E, IFT54, TMEM207,
IMPACT, PPT2, PDIA3, SERP1, HEATR5A, PSMC1, SLC35G1, CLEC1B, ZNF284, HTN1, KRABD2, AMER1, ANKRD35, RNF141, DST, BEND6, TATDN3, TSPAN10, MAGED2, HAVCR1, TMT1A, PCDHB1, TMED3, AGPAT5, CCAR1,
NCR1, NKAIN3, SLC9B1, GUCA1C, GK, TFAP2B, DXO, ZC2HC1A, GTF3C3, NPEPPS, OAZ3, COL28A1, RLN1, DCUN1D4, KCNQ1, TRPM5, PRPS1L1, PDGFD, OAZ1, CENPM, SMIM45, PTPRU, CCDC150, MRTFB, BBS5,
RAB39B, INTS9, HMBOX1, TRIL, ASCL4, TEX12, KRTAP12-1, ZNF160, FLRT2, TRPM6, PRL, LMNB1, PTPN4, MRAS, EHHADH, HPS3, ZNF75A, LRRTM2, TEX2, NECAB1, PRR22, GSKIP, ATG2B, CLN5, RGS18,
COTL1, IL12RB2, STYK1, BRS3, CSNK1A1, FANCL, KLHDC3, ATP2C2, PLEKHF2, FAM229B, TUBE1, METTL17, VCAM1, PPP4R3B, RNASE7, CRIPT, TRIML1, IL17RE, DROSHA, HMGB3, EXOSC2, GMIP, OR14J1, CHD8, CPSF4L,
DAAM1, OR4M2B, KCNV2, CUBN, PTEN, CCDC82, JRKL, KCNS1, TEK, CENPU, CFAP20DC, GNRHR, RRH, CGN, KCNA5, H2AL3, PRPSAP2, KCNK16, POLK, HMOX2, KHDC3L, CEL, HSF2, PLAUR, VWA5A,
TRMT10B, SLC46A1, PRIMPOL, S100A11, ST6GALNAC2, IL21, PSMA3, TALDO1, SPRR1B, CCM2, TRNT1, ATG14, XNDC1N, OR2D3, TXNDC12, ZBTB42, NCBP2L, MMACHC, PROX1, CYB5R3, MGP, IFIT1B, DBNL, PDCD6IP, ASF1B,
STARD7, CDC42SE2, TSPAN14, ZNF682, RALY, JPT1, AREG, AP1AR, TMEM72, WDPCP, FGFBP1, CCSAP, THAP6, EAF1, IFT122, TLR6, SS18L2, VPS35L, EPB42, CSTA, LNPK, RBM46, KCNJ2, BRI3BP, SLC10A3,
GTF2B, RPL22L1, PDE4DIP, KRT80, SOS1, VPS13C, SRSF3, TRIAP1, GATC, ZMYM2, SCAMP4, ADAT3, KCNJ13, MYCN, CUZD1, BCOR, OR56A5, WDR72, NUDT4, LRRC25, GOLGA6L7, ACOT6, FAM24A, MEFV, MIX23,
WLS, TNP1, MRPL54, COL4A2, GARIN5B, UCK2, FZR1, PIP5K1A, XPO1, PCNA, BEST3, STK40, DNAI7, ETFRF1, PKD2L2, TRIM49D2, PPP2R3B, PIK3R4, ZNF23, DUXA, SLC26A3, HSPA8, MITF, SPPL2A, MIOS,
NTNG2, EMD, FZD1, GMEB1, NOD2, DENND5A, AMBN, TNFRSF11B, UGGT1, MPZL2, MTHFSD, IL26, APOL6, OR2T35, OR5D3, ATP6V1B2, DCAF10, ADAM32, PKIG, ARTN

Gene set: GRHL1
grainyhead-like 1 (Drosophila). This gene encodes a member of the grainyhead family of transcription factors. The encoded protein can exist as a homodimer or can form heterodimers with sister-of-mammalian grainyhead or brother-of-mammalian grainyhead. This protein functions as a transcription factor during development. [provided by RefSeq, Jun 2009] (NCBI Entrez Gene Database, 29841)
Link: https://ncbi.nlm.nih.gov/gene/29841
